YAP1
Saccharomyces cerevisiae, YeastEnrichr library PPI Hubs BioGRID 2018

Set type: interaction partners of the named gene

Genes (83):
- SSB2 (Hsp70 family ATPase SSB2)
- SIN4 (Sin4p)
- MED2 (Med2p)
- SRB2 (Srb2p)
- TSA1 (thioredoxin peroxidase TSA1)
- ROX3 (Rox3p)
- CRM1 (exportin CRM1)
- AME1 (Ame1p)
- SGF73 (deubiquitination module subunit SGF73)
- ETP1 (Etp1p)
- SRB6 (Srb6p)
- TOA1 (transcription initiation factor IIA large subunit)
- IVY1 (Ivy1p)
- HHT1 (histone H3)
- DSN1 (MIND complex subunit DSN1)
- ISW1 (chromatin-remodeling ATPase ISW1)
- HMS2 (Hms2p)
- FRT1 (Frt1p)
- CMR1 (Cmr1p)
- NAB2 (mRNA-binding protein NAB2)
- SPC72 (gamma-tubulin complex subunit SPC72)
- SNF2 (SWI/SNF catalytic subunit SNF2)
- HYR1 (peroxiredoxin HYR1)
- TAF6 (TATA-binding protein-associated factor TAF6)
- SRB4 (Srb4p)
- PSE1 (importin PSE1)
- DHH1 (DExD/H-box ATP-dependent RNA helicase DHH1)
- YCK1 (serine/threonine protein kinase YCK1)
- MON1 (guanine nucleotide exchange factor MON1)
- NUP116 (FG-nucleoporin NUP116)
- SNF5 (Snf5p)
- NNF1 (MIND complex subunit NNF1)
- KAP95 (karyopherin beta)
- SPT10 (Spt10p)
- SRO9 (Sro9p)
- BIK1 (Bik1p)
- SPO12 (Spo12p)
- GZF3 (Gzf3p)
- HHT2 (histone H3)
- HHF2 (histone H4)
- BUD27 (prefoldin-like protein)
- MPT5 (Mpt5p)
- HOT1 (Hot1p)
- TAF5 (chromatin modification protein)
- ATG1 (serine/threonine protein kinase ATG1)
- ADA2 (chromatin-binding transcription regulator ADA2)
- PAC1 (Pac1p)
- SUS1 (Sus1p)
- SNF12 (Snf12p)
- SGF29 (Sgf29p)
- SWI3 (Swi3p)
- MED1 (Med1p)
- YBP2 (Ybp2p)
- MED6 (mediator complex subunit MED6)
- YBP1 (Ybp1p)
- HHF1 (histone H4)
- EAF1 (Eaf1p)
- TFS1 (Tfs1p)
- EPL1 (Epl1p)
- RBG1 (GTP-binding protein RBG1)
- SIP2 (Sip2p)
- SKN7 (kinase-regulated stress-responsive transcription factor SKN7)
- CCR4 (CCR4-NOT core exoribonuclease subunit CCR4)
- URN1 (Urn1p)
- TRR1 (thioredoxin-disulfide reductase TRR1)
- HFI1 (Hfi1p)
- GYP5 (GTPase-activating protein GYP5)
- TOA2 (transcription initiation factor IIA subunit gamma)
- HDA2 (Hda2p)
- SPT20 (Spt20p)
- KAP123 (karyopherin KAP123)
- PUF3 (mRNA-binding protein PUF3)
- MOT2 (CCR4-NOT core ubiquitin-protein ligase subunit MOT2)
- TRX2 (thioredoxin TRX2)
- AIM4 (Aim4p)
- ARP4 (Arp4p)
- SWI1 (Swi1p)
- SPT7 (SAGA histone acetyltransferase complex subunit SPT7)
- TRA1 (histone acetyltransferase TRA1)
- ESA1 (NuA4 histone acetyltransferase complex catalytic subunit ESA1)
- NUT1 (Nut1p)
- SPT3 (transcriptional regulator SPT3)
- GCN5 (histone acetyltransferase GCN5)
